VeLD
Danio rerio, ZFIN single-gene phenotypes, by affected structure or process

An interneuron of the spinal cord. VeLD neurons have an ipsilateral longitudinal axon.

Identifier: ZFA:0005177
Synonyms: ventral longitudinal interneuron
Parent terms: is a spinal cord interneuron
Aspect: zebrafish anatomy

Genes whose perturbation gives this phenotype (12):
- gata2a (GATA binding protein 2a): (has fewer parts of type GABAergic neuron) gata2a<um27/um27> ZDB-PUB-180418-32; (dorsal region decreased amount) gata2a<um27/um27> ZDB-PUB-180418-32
- lfng (LFNG O-fucosylpeptide 3-beta-N-acetylglucosaminyltransferase): (increased amount) WT + MO2-lfng ZDB-PUB-090629-29
- fmr1 (fragile X messenger ribonucleoprotein 1): (increased amount) fmr1<hu2787/hu2787>; ml2Tg/ml2Tg ZDB-PUB-221122-14
- dla (deltaA): (increased amount) nns5Tg + MO4-dla ZDB-PUB-140513-80
- isl1a (ISL LIM homeobox 1a): (increased amount) AB + MO2-isl1a + MO3-isl1a ZDB-PUB-060508-15
- nkx6-1 (NK6 homeobox 1): (increased amount) AB + MO1-nkx6.1 ZDB-PUB-041006-4
- tal1 (T-cell acute lymphocytic leukemia 1): (has fewer parts of type GABAergic neuron) tal1<t21384/t21384> ZDB-PUB-180418-32; (dorsal region decreased amount) tal1<t21384/t21384> ZDB-PUB-180418-32; (ventral region absent) tal1<t21384/t21384> ZDB-PUB-180418-32; 2 more
- dll4 (delta like canonical Notch ligand 4): (increased amount) nns5Tg + MO2-dll4 ZDB-PUB-140513-80
- mib1 (MIB E3 ubiquitin protein ligase 1): (decreased amount) mib1<ta52b/ta52b> ZDB-PUB-140513-80; (decreased amount) mib1<ta52b/ta52b> ZDB-PUB-080825-21
- notch1a (notch receptor 1a): (decreased amount) nns5Tg + MO3-notch1a + MO4-notch1a ZDB-PUB-140513-80; (decreased amount) notch1a<tp37/tp37> ZDB-PUB-090629-29
- gata3 (GATA binding protein 3): (has fewer parts of type GABAergic neuron) gata3<sa0234/sa0234> ZDB-PUB-180418-32; (dorsal region decreased amount) gata3<sa0234/sa0234> ZDB-PUB-180418-32; (ventral region absent) gata3<sa0234/sa0234> ZDB-PUB-180418-32; 1 more
- kif11 (kinesin family member 11): (axon guidance process quality) kif11<hi3112aTg/hi3112aTg> ZDB-PUB-140224-32
